protein refolding
Sus scrofa, Gene Ontology annotations

The process carried out by a cell that restores the biological activity of an unfolded or misfolded protein, using helper proteins such as chaperones.

Identifier: GO:0042026
Parent terms: is a protein folding
Aspect: biological process
Evidence codes: IBA biological aspect of ancestor; IEA electronic annotation; ISS sequence or structural similarity

Genes annotated directly (5):
- HSPA1A (heat shock protein family A (Hsp70) member 1A): involved in, ISS; IBA
- HSPA1B (heat shock protein family A (Hsp70) member 1B): involved in, ISS; IBA
- HSPD1 (heat shock protein family D (Hsp60) member 1): involved in, IEA
- SDF2 (stromal cell derived factor 2): involved in, IEA
- SDF2L1 (stromal cell derived factor 2 like 1): involved in, IEA

Genes annotated directly: involved in, IBA; IEA (4):
DNAJA4, HSPA6, HSPA8, DNAJA2

Genes annotated directly: involved in, IBA (10):
HSPA5, CRYAA, HSPA1L, P34934, HSPA9, HSPB6, CRYAB, HSPB1, HSPA14, HSPA13
